Organism: Gallus gallus
Source: Gene Ontology annotations
Aspect: cellular component
Evidence codes: IEA electronic annotation

Genes annotated directly (1):
- SNX5 (sorting nexin 5): located in, IEA

GO term: macropinocytic cup
A cell projection that forms at the site of macropinocytosis, a form of endocytosis that results in the uptake of relatively large amounts of extracellular fluid. The macropinocytic cup membrane selectively excludes certain proteins, such as H36 or PM4C4 in Dictyostelium, and the underlying cytoskeleton is enriched in F-actin and coronin.
Identifier: GO:0070685
Synonyms: crown
Parent terms: is a plasma membrane bounded cell projection
